# regulation of Rho protein signal transduction

Organism: Drosophila melanogaster
Source: Gene Ontology annotations
Aspect: biological process
Evidence codes: IBA biological aspect of ancestor; IEA electronic annotation; IGI genetic interaction; ISS sequence or structural similarity

Any process that modulates the frequency, rate or extent of Rho protein signal transduction.

Genes annotated directly (4):
- RhoGEF3 (Rho guanine nucleotide exchange factor 3): involved in, ISS
- Spec2 (Spec2): involved in, IEA; ISS PMID:10816584
- Zir (Zizimin-related): involved in, IGI with Cdc42, Rac2 PMID:22634526; IBA
- Ziz (Zizimin): involved in, IBA; ISS PMID:16254241

Genes annotated directly: involved in, IBA (5):
aru, CG8907, cv-c, cyst, RhoGAP1A

Further genes annotated to more specific terms (15):
- CG13293 (uncharacterized protein)
- CG15611 (uncharacterized protein)
- CG2113 (uncharacterized protein)
- CG30440 (uncharacterized protein)
- CG3630 (uncharacterized protein)
- CG42674 (uncharacterized protein)
- CG43102 (uncharacterized protein)
- CG43658 (uncharacterized protein)
- CG46491 (uncharacterized protein)
- Exn (Ephexin)
- GEFmeso (Guanine nucleotide exchange factor in mesoderm)
- Pura (Puratrophin-1-like)
- RhoGEF2 (Rho guanine nucleotide exchange factor 2)
- RhoGEF4 (Rho guanine nucleotide exchange factor 4)
- RhoGEF64C (Rho guanine nucleotide exchange factor at 64C)

Identifier: GO:0035023
Parent terms: is a regulation of small GTPase mediated signal transduction
Regulates: regulates Rho protein signal transduction
Child terms with annotated genes: regulation of Cdc42 protein signal transduction (1); negative regulation of Rho protein signal transduction (2); positive regulation of Rho protein signal transduction (15)
